positive regulation of circadian sleep/wake cycle, REM sleep
Rattus norvegicus, Gene Ontology annotations

Any process that activates or increases the duration or quality of rapid eye movement (REM) sleep.

Identifier: GO:0046005
Synonyms: positive regulation of REM sleep; up regulation of circadian sleep/wake cycle, REM sleep; up-regulation of circadian sleep/wake cycle, REM sleep; upregulation of circadian sleep/wake cycle, REM sleep
Parent terms: is a regulation of circadian sleep/wake cycle, REM sleep; is a positive regulation of circadian sleep/wake cycle, sleep
Regulates: positively regulates circadian sleep/wake cycle, REM sleep
Aspect: biological process
Evidence codes: IDA direct assay; IEA electronic annotation; IMP mutant phenotype; ISO sequence orthology

Genes annotated directly (5):
- Pmch (pro-melanin-concentrating hormone): involved in, IDA PMID:12964948
- Ptgdr (prostaglandin D2 receptor): involved in, IMP PMID:17093043; IEA
- Ptgdrl1 (prostaglandin D2 receptor-like 1): involved in, IMP PMID:17093043; IEA
- Uts2 (urotensin 2): involved in, IDA PMID:15944374
- Uts2r (urotensin 2 receptor): involved in, IMP PMID:15944374

Shown not to apply (1):
- Ghrh (growth hormone releasing hormone): involved in, ISO
